EMD (Homo sapiens): relations recorded in curated interaction databases (part 1 of 2)

EMD interacts with AAAS (BioGRID) [PMID 34079125]; AAR2 (BioGRID) [PMID 28515276]; ABL1 (BioGRID) [PMID 19789182]; ABT1 (IntAct/BioGRID) [PMID 25416956, 32296183]; ACBD3 (BioGRID) [PMID 34079125]; ACBD5 (BioGRID) [PMID 34079125]; ACE2 (BioGRID) [PMID 36057605]; ACO2 (BioGRID) [PMID 27684187]; ACSL3 (BioGRID) [PMID 34079125]; ACTA1 (IntAct) [PMID 15328537]; ACTB (IntAct/DIP/BioGRID/HPRD) [PMID 12670476, 15328537, 17620012]; ACTG2 (BioGRID) [PMID 12670476]; ADCY9 (BioGRID) [PMID 34079125]; ADIPOR2 (BioGRID) [PMID 35993436]; ADNP (BioGRID) [PMID 22939629]; AEN (IntAct/BioGRID) [PMID 25416956]; AGO2 (IntAct) [PMID 17932509]; AGO4 (IntAct/BioGRID) [PMID 19167051]; AGPAT1 (BioGRID) [PMID 34079125]; AGRN (BioGRID) [PMID 29872149]; AHCTF1 (BioGRID) [PMID 34079125]; AHCY (IntAct) [PMID 28877994]; AIM2 (IntAct/BioGRID) [PMID 25665578]; AKAP8L (BioGRID) [PMID 11034899]; ALDH3A2 (BioGRID) [PMID 34079125].
EMD interacts with ALK (IntAct/BioGRID) [PMID 35384245]; AMBRA1 (BioGRID) [PMID 30166453]; ANK1 (IntAct/BioGRID) [PMID 32296183]; ANKLE2 (BioGRID) [PMID 34079125]; ANKS6 (IntAct/BioGRID) [PMID 32296183]; ANO10 (BioGRID) [PMID 34079125]; ANO6 (BioGRID) [PMID 34079125]; ANO8 (BioGRID) [PMID 34079125]; APBB1 (BioGRID) [PMID 34079125]; APEX1 (BioGRID) [PMID 28986522]; ARAF (IntAct/BioGRID) [PMID 25852190, 29777862]; ARCN1 (BioGRID) [PMID 34079125]; ARF1 (BioGRID) [PMID 34079125]; ARF5 (BioGRID) [PMID 35844135]; ARF6 (BioGRID) [PMID 35844135]; ARFGAP2 (BioGRID) [PMID 34079125]; ARFGAP3 (BioGRID) [PMID 34079125]; ARHGAP1 (BioGRID) [PMID 34079125]; ARL1 (BioGRID) [PMID 35844135]; ARL10 (BioGRID) [PMID 35844135]; ARL11 (BioGRID) [PMID 35844135]; ARL5A (BioGRID) [PMID 35844135]; ARL6IP5 (BioGRID) [PMID 34079125]; ARL8B (BioGRID) [PMID 35844135]; ASB10 (BioGRID) [PMID 24337577].
EMD interacts with ASB14 (BioGRID) [PMID 24337577]; ASXL1 (BioGRID) [PMID 32683582, 36180891]; ASXL2 (BioGRID) [PMID 36180891]; ATF2 (BIND) [PMID 15546613]; ATF6 (BioGRID) [PMID 34079125]; ATL1 (BioGRID) [PMID 34079125]; ATP13A1 (BioGRID) [PMID 34079125]; ATP1A1 (BioGRID) [PMID 34079125]; ATP2A1 (BioGRID) [PMID 34079125]; ATP2A2 (BioGRID) [PMID 34079125]; ATP2B1 (BioGRID) [PMID 34079125]; ATP6AP2 (BioGRID) [PMID 34079125]; AUP1 (BioGRID) [PMID 34079125]; AVPI1 (IntAct/BioGRID) [PMID 32296183]; AXL (IntAct/BioGRID) [PMID 35022314, 35384245]; B3GAT1 (BioGRID) [PMID 34079125]; BAD (IntAct/BioGRID) [PMID 31980649]; BANF1 (BIND/IntAct/BioGRID/HPRD) [PMID 11792821, 11792822, 12163176, 17620012, 19789182, 22399800 and 5 more]; BCAP31 (BioGRID) [PMID 34079125]; BCCIP (BioGRID) [PMID 17620012]; BCLAF1 (IntAct/BioGRID/HPRD) [PMID 15009215]; BEND7 (IntAct/BioGRID/HPRD) [PMID 16189514, 25416956, 25910212, 32296183]; BET1 (IntAct/BioGRID) [PMID 29568061, 34079125]; BIRC3 (BioGRID) [PMID 30948266]; BMI1 (IntAct/BioGRID) [PMID 34316702].
EMD interacts with BRD4 (BioGRID) [PMID 32416067]; BRI3BP (BioGRID) [PMID 34079125]; BTF3 (BioGRID) [PMID 33644029]; BTN3A3 (BioGRID) [PMID 34079125]; BTRC (BioGRID) [PMID 36199071]; BYSL (IntAct/BioGRID) [PMID 25416956, 32296183]; C1QBP (BioGRID) [PMID 17620012]; C1orf43 (BioGRID) [PMID 34079125]; C2CD2L (BioGRID) [PMID 34079125]; C9orf72 (BioGRID) [PMID 34079125]; CA9 (BioGRID) [PMID 28692057]; CAMLG (BioGRID) [PMID 34079125]; CANX (IntAct/BioGRID) [PMID 29568061, 34079125, 35271311]; CATSPER1 (IntAct/BioGRID) [PMID 25416956, 25910212, 32296183]; CBFB (BioGRID) [PMID 31253590]; CC2D1A (BioGRID) [PMID 34079125]; CCDC33 (IntAct/BioGRID) [PMID 25416956, 25910212]; CCDC47 (BioGRID) [PMID 34079125, 35271311]; CCDC6 (BioGRID) [PMID 35384245]; CCDC77 (BioGRID) [PMID 34079125]; CCDC8 (BioGRID) [PMID 24711643]; CCNF (BioGRID) [PMID 33729478, 36114006]; CCNL2 (IntAct/BioGRID) [PMID 32296183]; CD33 (IntAct/BioGRID) [PMID 32296183]; CDC37 (BioGRID) [PMID 17620012].
EMD interacts with CDC42 (BioGRID) [PMID 31871319]; CDCA3 (BioGRID) [PMID 34079125]; CDH1 (BioGRID) [PMID 25468996]; CDK5RAP3 (BioGRID) [PMID 34079125]; CDK9 (BioGRID) [PMID 26209609]; CDKAL1 (BioGRID) [PMID 34079125]; CDS2 (BioGRID) [PMID 35271311]; CEP135 (BioGRID) [PMID 34079125]; CEP70 (IntAct/BioGRID) [PMID 25416956, 25910212]; CEPT1 (BioGRID) [PMID 34079125]; CERS4 (IntAct/BioGRID) [PMID 32296183]; CFTR (IntAct/BioGRID) [PMID 17110338, 26618866, 31324722, 36012204]; CHD4 (BioGRID) [PMID 17620012]; CHML (BioGRID) [PMID 34079125]; CHMP2B (BioGRID) [PMID 34079125]; CHMP4C (BioGRID) [PMID 31586073]; CHMP7 (BioGRID) [PMID 34079125]; CIC (BioGRID) [PMID 29844126]; CISD2 (IntAct/BioGRID) [PMID 32296183, 34079125]; CKAP4 (BioGRID) [PMID 34079125]; CLCC1 (BioGRID) [PMID 34079125]; CLCN7 (BioGRID) [PMID 34079125]; CLEC14A (IntAct/BioGRID) [PMID 32296183]; CLEC4E (BioGRID) [PMID 34709727]; CLMN (BioGRID) [PMID 34079125].
EMD interacts with CLN3 (BioGRID) [PMID 23464991]; CLUAP1 (BioGRID) [PMID 29615496]; CNN3 (BioGRID) [PMID 17620012]; CNR2 (IntAct/BioGRID) [PMID 31616248]; COMT (IntAct/BioGRID) [PMID 32296183]; COPA (BioGRID) [PMID 34079125]; COPG1 (BioGRID) [PMID 34079125]; COPG2 (BioGRID) [PMID 34079125]; COPS5 (BioGRID) [PMID 31950832]; COPS6 (IntAct/BioGRID/HPRD) [PMID 16169070]; COX15 (IntAct/BioGRID) [PMID 29128334]; CPLX4 (IntAct/BioGRID) [PMID 32296183]; CREB3 (IntAct/BioGRID/HPRD) [PMID 16189514, 25910212]; CSNK1A1 (BioGRID) [PMID 34079125]; CSNK2B (BioGRID) [PMID 34079125, 35271311]; CTCF (BIND) [PMID 15669143]; CTNNB1 (IntAct/BioGRID) [PMID 16858403, 27684187]; CTNNBIP1 (HPRD) [PMID 16858403]; CTTN (IntAct) [PMID 28877994]; CUL2 (IntAct/BioGRID) [PMID 21145461]; CUL3 (IntAct/BioGRID) [PMID 21145461, 35563538]; CUL4A (BioGRID) [PMID 19759913]; CUL7 (BioGRID) [PMID 24711643]; CXADR (BioGRID) [PMID 34079125]; CXorf66 (IntAct/BioGRID) [PMID 32296183].
EMD interacts with CYB5A (BioGRID) [PMID 34079125]; CYB5B (BioGRID) [PMID 34079125]; CYP2C9 (BioGRID) [PMID 34079125]; CYP51A1 (BioGRID) [PMID 34079125]; DDB2 (BioGRID) [PMID 19759913]; DDOST (BioGRID) [PMID 35271311]; DDRGK1 (BioGRID) [PMID 32160526, 32807901, 34079125]; DDX24 (BioGRID) [PMID 34079125]; DDX39B (BioGRID) [PMID 17620012]; DERL1 (BioGRID) [PMID 34079125]; DHCR7 (BioGRID) [PMID 34079125]; DHFR2 (BioGRID) [PMID 34079125]; DHRS7 (BioGRID) [PMID 34079125]; DHX9 (BioGRID) [PMID 22939629]; DIP2A (BioGRID) [PMID 34079125]; DLST (IntAct/BioGRID) [PMID 29128334]; DNAH12 (BioGRID) [PMID 24337577]; DNAJB11 (BioGRID) [PMID 33957083]; DNAJB12 (BioGRID) [PMID 33957083]; DNAJB5 (BioGRID) [PMID 33957083]; DNAJB6 (BioGRID) [PMID 33957083]; DNAJB8 (BioGRID) [PMID 33957083]; DNAJC1 (BioGRID) [PMID 33957083, 34079125]; DNAJC11 (BioGRID) [PMID 33957083]; DNAJC14 (BioGRID) [PMID 33957083].
EMD interacts with DNAJC16 (BioGRID) [PMID 33957083, 34079125]; DNAJC22 (BioGRID) [PMID 33957083]; DNAJC25 (BioGRID) [PMID 33957083]; DOLPP1 (BioGRID) [PMID 34079125]; DOT1L (BioGRID) [PMID 35850772]; DPPA4 (IntAct/BioGRID/HPRD) [PMID 16169070]; DPY30 (BioGRID) [PMID 17620012]; DSC2 (BioGRID) [PMID 34079125]; DSG2 (BioGRID) [PMID 34079125]; DTX2 (BioGRID) [PMID 35198878]; E2F1 (BIND) [PMID 11799066, 11799067]; E2F2 (BIND) [PMID 11799066]; E2F3 (BIND) [PMID 11799066]; E2F4 (BIND) [PMID 11799066, 11799067, 15525513, 15782160]; EBAG9 (BioGRID) [PMID 34079125]; EFHC2 (IntAct/BioGRID) [PMID 25416956]; EGF (BioGRID) [PMID 19727227]; EGFR (IntAct/BioGRID) [PMID 20937808, 24797263, 28065597, 35384245]; EGLN3 (BioGRID) [PMID 26972000]; EHBP1 (BioGRID) [PMID 34079125]; EIF2AK3 (BioGRID) [PMID 34079125]; ELK1 (IntAct/BioGRID) [PMID 31980649]; ELOVL2 (BioGRID) [PMID 34079125]; ELOVL5 (BioGRID) [PMID 34079125]; EMC8 (BioGRID) [PMID 34079125].
EMD interacts with EN1 (IntAct/BioGRID) [PMID 35140242]; EP300 (BioGRID) [PMID 33742100]; EPAS1 (BioGRID) [PMID 23275444]; EPHA1 (IntAct/BioGRID) [PMID 35384245]; EPHA8 (IntAct/BioGRID) [PMID 35384245]; ERBB2 (IntAct/BioGRID) [PMID 35384245]; ERBB3 (IntAct/BioGRID) [PMID 35384245]; ERCC6 (BioGRID) [PMID 32355176]; ERGIC1 (BioGRID) [PMID 34079125]; ERGIC2 (BioGRID) [PMID 34079125]; ERMAP (IntAct/BioGRID) [PMID 32296183]; ESR1 (IntAct/BioGRID) [PMID 21182205, 33731348]; ESYT1 (BioGRID) [PMID 34079125]; ESYT2 (BioGRID) [PMID 34079125]; EVC2 (IntAct/BioGRID) [PMID 26638075]; EWSR1 (BioGRID) [PMID 24999758]; EZH2 (BioGRID) [PMID 36517590]; FAF2 (IntAct/BioGRID) [PMID 22119785, 34079125]; FAM114A2 (BioGRID) [PMID 34079125]; FAM169A (BioGRID) [PMID 34079125]; FAM209A (IntAct/BioGRID) [PMID 32296183]; FAM20C (BioGRID) [PMID 32149426]; FANCD2 (BioGRID) [PMID 31180492]; FANCI (BioGRID) [PMID 23443559]; FASN (BioGRID) [PMID 22939629].
EMD interacts with FATE1 (IntAct/BioGRID/HPRD) [PMID 16189514, 25416956, 25910212, 32296183]; FBXO6 (BioGRID) [PMID 22268729]; FBXW7 (BioGRID) [PMID 33658012]; FGFR3 (IntAct/BioGRID) [PMID 35384245]; FGFR4 (IntAct/BioGRID) [PMID 35384245]; FHIP1B (IntAct) [PMID 34882091]; FHIP2A (IntAct) [PMID 34882091]; FKBP8 (BioGRID) [PMID 32877691, 34079125]; FLT1 (IntAct/BioGRID) [PMID 35384245]; FLT3 (IntAct/BioGRID) [PMID 35384245]; FLT4 (IntAct/BioGRID) [PMID 35384245]; FNDC3A (BioGRID) [PMID 34079125]; FOXRED2 (IntAct/BioGRID) [PMID 22119785]; FRAS1 (BioGRID) [PMID 34079125]; FSCN1 (BioGRID) [PMID 31298480]; FYCO1 (IntAct/BioGRID) [PMID 20562859]; G3BP1 (BioGRID) [PMID 17620012]; GABRA1 (BioGRID) [PMID 36030824]; GATA2 (IntAct/BioGRID) [PMID 35140242]; GATA3 (IntAct/BioGRID) [PMID 35140242]; GATA4 (IntAct/BioGRID) [PMID 35140242]; GBA2 (BioGRID) [PMID 34079125]; GDI1 (IntAct/BioGRID) [PMID 26496610]; GFAP (BioGRID) [PMID 34079125]; GGT7 (BioGRID) [PMID 34079125].
EMD interacts with GIGYF2 (BioGRID) [PMID 23443559]; GJA1 (BioGRID) [PMID 34079125]; GJD3 (BioGRID) [PMID 34079125]; GLE1 (BioGRID) [PMID 34079125]; GMCL1 (BioGRID/HPRD) [PMID 12493765]; GOLGA2 (BioGRID) [PMID 34079125]; GOLGA3 (BioGRID) [PMID 34079125]; GOLGA5 (BioGRID) [PMID 34079125]; GOLM2 (BioGRID) [PMID 32296183]; GORAB (IntAct/BioGRID) [PMID 32296183]; GORASP2 (BioGRID) [PMID 34079125]; GOSR2 (BioGRID) [PMID 34079125]; GPAT3 (BioGRID) [PMID 34079125]; GPAT4 (BioGRID) [PMID 34079125]; GPR152 (IntAct/BioGRID) [PMID 32296183]; GPR89A (BioGRID) [PMID 34079125]; GPR89B (BioGRID) [PMID 34079125]; GRAMD1A (BioGRID) [PMID 34079125]; GRAMD1B (BioGRID) [PMID 34079125]; GRAMD2A (IntAct/BioGRID) [PMID 32296183]; GRAMD4 (BioGRID) [PMID 34079125]; GRHL1 (IntAct) [PMID 35013237]; GRWD1 (BioGRID) [PMID 29991511]; H3-3A (BIND/BioGRID) [PMID 15669143, 34079125]; H3-3B (BIND/BioGRID) [PMID 15669143, 34079125].
EMD interacts with H3C1 (IntAct/BioGRID) [PMID 29568061]; H3C10 (IntAct/BioGRID) [PMID 29568061]; H3C11 (IntAct/BioGRID) [PMID 29568061]; H3C12 (IntAct/BioGRID) [PMID 29568061]; H3C2 (IntAct/BioGRID) [PMID 29568061]; H3C3 (IntAct/BioGRID) [PMID 29568061]; H3C4 (IntAct/BioGRID) [PMID 29568061]; H3C6 (IntAct/BioGRID) [PMID 29568061]; H3C7 (IntAct/BioGRID) [PMID 29568061]; H3C8 (IntAct/BioGRID) [PMID 29568061]; H4C1 (BioGRID) [PMID 30804502]; H4C11 (BioGRID) [PMID 30804502]; H4C12 (BioGRID) [PMID 30804502]; H4C13 (BioGRID) [PMID 30804502]; H4C14 (BioGRID) [PMID 30804502]; H4C15 (BioGRID) [PMID 30804502]; H4C16 (BioGRID) [PMID 30804502]; H4C2 (BioGRID) [PMID 30804502]; H4C3 (BioGRID) [PMID 30804502]; H4C4 (BioGRID) [PMID 30804502]; H4C5 (BioGRID) [PMID 30804502]; H4C6 (BioGRID) [PMID 30804502]; H4C8 (BioGRID) [PMID 30804502]; H4C9 (BioGRID) [PMID 30804502]; HADHA (BioGRID) [PMID 23443559].
EMD interacts with HAX1 (BioGRID) [PMID 32877691]; HBD (BioGRID) [PMID 23443559]; HDAC1 (BioGRID) [PMID 17620012]; HDAC3 (BioGRID) [PMID 17620012]; HDAC5 (BioGRID) [PMID 21081666]; HDAC6 (BioGRID) [PMID 35676659]; HDGF (IntAct/BioGRID) [PMID 17620012, 21907836]; HIF1AN (BioGRID) [PMID 31299612]; HM13 (BioGRID) [PMID 34079125]; HMOX2 (BioGRID) [PMID 34079125]; HNRNPH1 (BioGRID) [PMID 26760575]; HNRNPK (BioGRID) [PMID 17620012]; HNRNPU (BioGRID) [PMID 17620012, 23443559]; HRAS (IntAct) [PMID 30194290]; HSD17B11 (BioGRID) [PMID 34079125]; HSD3B7 (BioGRID) [PMID 34079125]; HSF2BP (IntAct/BioGRID) [PMID 32296183]; HSPA1A (BioGRID) [PMID 23443559, 32687490]; HSPA1B (BioGRID) [PMID 23443559, 32687490]; HSPA7 (BioGRID) [PMID 23443559, 32687490]; HSPA8 (BioGRID) [PMID 27684187]; HSPB1 (BioGRID) [PMID 30669930]; HSPB8 (IntAct/BioGRID) [PMID 32707033]; IGF1R (IntAct/BioGRID) [PMID 35384245]; IGF2R (BioGRID) [PMID 34079125].
EMD interacts with ILK (IntAct/BioGRID) [PMID 25852190]; INCA1 (IntAct/BioGRID) [PMID 32296183]; INF2 (BioGRID) [PMID 34079125]; INKA2 (BioGRID) [PMID 31081062]; INSR (IntAct/BioGRID) [PMID 35384245]; INSRR (IntAct/BioGRID) [PMID 35384245]; IQCB1 (IntAct/BioGRID) [PMID 21565611]; IRAK1 (IntAct/BioGRID) [PMID 25852190, 32707033]; IRF2 (IntAct/BioGRID) [PMID 30833792]; IRS4 (BioGRID) [PMID 23443559]; ITGB1 (BioGRID) [PMID 34079125]; ITPR1 (BioGRID) [PMID 34079125]; ITPR2 (BioGRID) [PMID 34079125]; ITPR3 (BioGRID) [PMID 34079125]; ITPRID2 (BioGRID) [PMID 34079125]; JAG2 (BioGRID) [PMID 34079125]; JAK2 (IntAct/BioGRID) [PMID 25852190]; JMJD4 (IntAct/BioGRID) [PMID 24981860]; JPH1 (BioGRID) [PMID 34079125]; JUN (BIND) [PMID 15546613]; KASH5 (IntAct/BioGRID) [PMID 25910212, 27107012, 32296183]; KAT6A (BioGRID) [PMID 36180891]; KATNIP (IntAct) [PMID 26714646]; KCNB2 (BioGRID) [PMID 34079125]; KCND3 (BioGRID) [PMID 17725712].
EMD interacts with KCNJ12 (IntAct/BioGRID) [PMID 32296183]; KCNJ18 (IntAct/BioGRID) [PMID 32296183]; KCNJ8 (IntAct/BioGRID) [PMID 32296183]; KCNN3 (IntAct/BioGRID) [PMID 32296183]; KDR (IntAct/BioGRID) [PMID 35384245]; KIDINS220 (BioGRID) [PMID 34079125]; KIF9 (IntAct/BioGRID) [PMID 32296183]; KIR2DL3 (IntAct/BioGRID) [PMID 32296183]; KLF12 (IntAct/BioGRID) [PMID 35140242]; KLF15 (IntAct/BioGRID) [PMID 35140242]; KLF16 (IntAct/BioGRID) [PMID 35140242]; KLF3 (IntAct/BioGRID) [PMID 35140242]; KLF8 (IntAct/BioGRID) [PMID 35140242]; KPNA5 (IntAct) [PMID 25158218]; KRAS (IntAct/BioGRID) [PMID 30194290, 34079125]; KTN1 (BioGRID) [PMID 34079125]; L1TD1 (IntAct) [PMID 25702638]; LAMP1 (IntAct/BioGRID) [PMID 29568061, 34079125]; LAMP2 (BioGRID) [PMID 34079125]; LAMP3 (BioGRID) [PMID 34079125]; LARP7 (BioGRID) [PMID 26725010]; LATS1 (BioGRID) [PMID 35941108]; LBR (BioGRID) [PMID 34079125]; LEMD3 (BioGRID) [PMID 34079125]; LGALS9 (BioGRID) [PMID 31995728].
EMD interacts with LIME1 (IntAct/BioGRID) [PMID 32296183]; LIMK2 (IntAct/BioGRID) [PMID 25852190]; LMAN1 (BioGRID) [PMID 34079125]; LMBR1L (BioGRID) [PMID 31073040]; LMF2 (BioGRID) [PMID 34079125]; LMNA (IntAct/DIP/BioGRID/HPRD) [PMID 10673356, 11173535, 11313760, 11587540, 12670476, 12755701 and 11 more]; LMNB1 (DIP/BioGRID) [PMID 12670476, 17620012, 21346760, 34079125]; LMNB2 (DIP/BioGRID) [PMID 21346760, 34079125]; LMO7 (BioGRID) [PMID 17067998, 17620012]; LMTK2 (IntAct/BioGRID) [PMID 35384245]; LNPK (BioGRID) [PMID 34079125]; LONP1 (BioGRID) [PMID 34079125]; LPL (BioGRID) [PMID 12755701]; LRRC59 (BioGRID) [PMID 34079125]; LRRK2 (IntAct) [PMID 23075850, 31046837]; LRWD1 (BioGRID) [PMID 34079125]; LSG1 (BioGRID) [PMID 34079125]; LSM2 (BioGRID) [PMID 17620012]; LSM8 (BioGRID) [PMID 17620012]; LUZP4 (IntAct/BioGRID) [PMID 25416956, 25910212, 32296183]; LZTS2 (BioGRID) [PMID 34079125]; MAB21L3 (IntAct/BioGRID) [PMID 25416956]; MACO1 (BioGRID) [PMID 34079125]; MAP2K5 (IntAct/BioGRID) [PMID 31980649]; MAPK6 (IntAct/BioGRID) [PMID 21900206].
EMD interacts with MAPT (IntAct) [PMID 35063084]; MARCKS (BioGRID) [PMID 34079125]; MBOAT1 (IntAct/BioGRID) [PMID 26496610]; MBOAT2 (BioGRID) [PMID 34079125]; MBOAT7 (BioGRID) [PMID 34079125]; MCM2 (BioGRID) [PMID 17620012]; MCM4 (BioGRID) [PMID 17620012]; MCM6 (BioGRID) [PMID 17620012]; MDC1 (BioGRID) [PMID 22990118]; MED4 (BioGRID) [PMID 17620012]; MEN1 (BioGRID) [PMID 35850772]; MEOX1 (IntAct/BioGRID) [PMID 32296183]; MEOX2 (IntAct/BioGRID) [PMID 25910212, 32296183]; MERTK (IntAct/BioGRID) [PMID 35384245]; MET (IntAct/BioGRID) [PMID 35384245]; METTL14 (IntAct/BioGRID) [PMID 29507755]; MIA3 (BioGRID) [PMID 34079125]; MIB1 (BioGRID) [PMID 34079125]; MMGT1 (IntAct/BioGRID) [PMID 32296183, 34079125]; MOSPD2 (BioGRID) [PMID 34079125]; MOV10 (BioGRID) [PMID 22658674]; MRPL45 (IntAct/BioGRID) [PMID 32296183]; MTDH (BioGRID) [PMID 34079125]; MTERF4 (IntAct/BioGRID) [PMID 32296183]; MTNR1A (IntAct/BioGRID) [PMID 26514267].
EMD interacts with MUSK (IntAct/BioGRID) [PMID 35384245]; MXRA7 (BioGRID) [PMID 34079125]; MYC (BIND/BioGRID) [PMID 12808131, 29467282, 36424410]; MYCN (BioGRID) [PMID 35013218]; MYH9 (BioGRID) [PMID 17620012]; MYO1C (BioGRID) [PMID 17620012]; MYO1E (BioGRID) [PMID 17620012]; NAA40 (BioGRID) [PMID 33916271]; NAPA (IntAct) [PMID 28877994]; NAPG (IntAct) [PMID 28877994]; NBAS (BioGRID) [PMID 34079125]; NCAPH2 (IntAct/BioGRID) [PMID 32296183]; NCOR1 (BioGRID) [PMID 17620012]; NDC1 (BioGRID) [PMID 34079125]; NEK4 (IntAct/BioGRID) [PMID 25798074]; NEPRO (BioGRID) [PMID 26472760]; NF2 (IntAct/BioGRID) [PMID 26549023, 32296183]; NFATC2 (BioGRID) [PMID 27637333]; NFX1 (BioGRID) [PMID 31059266]; NFXL1 (BioGRID) [PMID 34079125]; NKX2-1 (BioGRID) [PMID 28192407]; NKX2-5 (IntAct/BioGRID) [PMID 35140242]; NMRAL1 (BioGRID) [PMID 31796584]; NOC2L (BioGRID) [PMID 34079125]; NOS2 (BioGRID) [PMID 23438482].
EMD interacts with NOTCH2 (BioGRID) [PMID 34079125]; NPC1 (BioGRID) [PMID 33144569]; NPDC1 (IntAct/BioGRID) [PMID 32296183]; NPRL2 (HPRD) [PMID 11034899]; NR2C2 (BioGRID) [PMID 30463901]; NRAS (IntAct) [PMID 30194290]; NSDHL (BioGRID) [PMID 34079125]; NTRK1 (IntAct/BioGRID) [PMID 25921289, 35384245]; NTRK3 (IntAct/BioGRID) [PMID 35384245]; NUP107 (BioGRID) [PMID 34079125]; NUP133 (BioGRID) [PMID 34079125]; NUP153 (BioGRID) [PMID 34079125]; NUP155 (BioGRID) [PMID 34079125]; NUP160 (BioGRID) [PMID 34079125]; NUP35 (BioGRID) [PMID 24927568, 34079125]; NUP42 (BioGRID) [PMID 34079125]; NUP50 (BioGRID) [PMID 34079125]; NUP98 (BioGRID) [PMID 34079125]; NXF1 (BioGRID) [PMID 22658674]; OBSL1 (BioGRID) [PMID 24711643]; OSBPL11 (BioGRID) [PMID 34079125]; OSBPL8 (BioGRID) [PMID 34079125]; OST4 (BioGRID) [PMID 35271311]; OTULINL (BioGRID) [PMID 31056421]; P2RY6 (IntAct/BioGRID) [PMID 30833792].